Organism: Gallus gallus
Source: Gene Ontology annotations
Aspect: biological process
Evidence codes: IEA electronic annotation

Genes annotated directly (1):
- TEX11 (testis expressed 11): involved in, IEA

GO term: meiotic gene conversion
The cell cycle process in which genetic information is transferred from one helix to another. It often occurs in association with general genetic recombination events, and is believed to be a straightforward consequence of the mechanisms of general recombination and DNA repair. For example, meiosis might yield three copies of the maternal version of an allele and only one copy of the paternal allele, indicating that one of the two copies of the paternal allele has been changed to a copy of the maternal allele.
Identifier: GO:0006311
Synonyms: gene conversion without reciprocal crossover
Parent terms: is a gene conversion; is a meiosis I cell cycle process
